Organism: Homo sapiens
Source: Harmonizome dataset Pathway Commons Protein-Protein Interactions
Set type: interacting protein
Association: protein-protein associations from low-throughput or high-throughput protein-protein interaction data
Measurement: association by data aggregation

Genes (1566):
AAK1, AAMP, AARS1, ABCC3, ABCD3, ABCE1, ABHD16A, ABLIM1, ABLIM3, ACACA, ACADM, ACAT1, ACER3, ACLY, ACO2, ACOT8, ACOX1, ACP1, ACSL5, ACSM3, ACTA1, ACTA2, ACTB, ACTBL2, ACTC1,
ACTG1, ACTG2, ACTL6A, ACTN1, ACTN4, ACTR1B, ACTR2, ACTR3, ADAMTSL4, ADAR, ADRB2, AFDN, AFG3L2, AGK, AGL, AGO1, AGO2, AGO3, AGO4, AGR2, AGRN, AHCY, AHNAK, AHSA1, AIFM1,
AIMP1, AIMP2, AK2, AKR7A2, ALB, ALDH18A1, ALDH2, ALDH3A2, ALDH8A1, ALDH9A1, ALDOA, ALDOC, ALYREF, AMPD1, ANK2, ANKFY1, ANKHD1, ANKRD17, ANP32A, ANP32B, ANXA1, ANXA2, ANXA4, ANXA6, ANXA7,
AP1G2, AP2A1, AP2B1, AP2M1, AP2S1, AP3B1, APOB, APOBEC3B, APOE, APRT, ARAF, ARCN1, ARF1, ARF4, ARF5, ARFGEF2, ARG1, ARL2, ARNT, ARPC1A, ARPC2, ARPC3, ARPC4, ARPC5, ASAH1,
ASS1, ATAD3A, ATAD3B, ATG16L1, ATG3, ATG4B, ATG7, ATP1A2, ATP2A2, ATP5F1A, ATP5F1B, ATP5F1C, ATP5ME, ATP5MG, ATP5PO, ATP6V1B2, ATP6V1G2, ATXN2L, AURKA, AURKB, AZGP1, AZI2, BAG4, BCAP31, BCAS2,
BCKDHA, BCL2L2-PABPN1, BCLAF1, BLVRB, BMP2K, BOLA2, BRIX1, BUB3, BYSL, C18orf32, C1QBP, C8orf33, CA9, CAB39L, CACYBP, CAD, CALCOCO2, CALM1, CALML5, CALR, CAMK1D, CAMK2D, CAMK2G, CAMKK2, CAND1,
CANX, CAPN1, CAPN5, CAPNS1, CAPRIN1, CAPZA1, CAPZB, CARM1, CAT, CAVIN1, CBL, CBLB, CBR1, CBR3, CBS, CBX3, CBX5, CC2D1A, CCAR1, CCM2L, CCNT1, CCT2, CCT3, CCT4, CCT5,
CCT6A, CCT7, CCT8, CD2AP, CD59, CDC5L, CDIPT, CDK1, CDK2, CDK3, CDK4, CDSN, CFL1, CFL2, CHCHD2, CHCHD3, CHD4, CHLSN, CHMP2A, CHMP4B, CHTOP, CIRBP, CKAP4, CKAP5, CKB,
CLIC1, CLTA, CLTC, CLTCL1, CMAS, CMSS1, CNBP, CNN3, CNOT1, CNP, COA6, COASY, COL8A1, COPA, COPB1, COPB2, COPE, COPG2, COQ8A, CORO1B, CORO1C, COX6C, COXFA4, CPSF1, CPSF6,
CPSF7, CRK, CRKL, CSE1L, CSNK1A1, CSNK2A1, CSNK2A2, CSNK2B, CSTA, CSTB, CTPS1, CTSA, CTSB, CTSD, CTSH, CTTN, CUL1, CUL3, CUL5, CUTA, CYCS, CYFIP1, CYFIP2, CYP2C8, CYP4Z2P,
DAP3, DAPK3, DARS1, DAZAP1, DBN1, DBT, DCAF1, DCD, DDA1, DDB1, DDOST, DDR1, DDX1, DDX17, DDX18, DDX20, DDX21, DDX24, DDX27, DDX39A, DDX39B, DDX3X, DDX3Y, DDX42, DDX47,
DDX5, DDX50, DDX6, DECR1, DES, DGAT2L7P, DHCR7, DHX15, DHX16, DHX30, DHX36, DHX57, DHX9, DIAPH1, DICER1, DIMT1, DIS3, DKC1, DLAT, DLD, DLST, DLX4, DNAAF4, DNAJA1, DNAJA2,
DNAJB1, DNAJB11, DNAJC10, DNAJC13, DNAJC7, DNM2, DNMT1, DOK1, DOK7, DPF2, DPM3, DRG1, DSC1, DSC2, DSG1, DSG4, DSP, DST, DUT, DYNC1H1, DYNC1I2, DYNC1LI1, DYNC1LI2, DYNC2H1, DYNLL1,
E2F1, EBNA1BP2, ECH1, ECPAS, EDC4, EEA1, EEF1A1, EEF1A1P5, EEF1A2, EEF1B2, EEF1D, EEF1G, EEF2, EFTUD2, EGFR, EIF1AX, EIF2A, EIF2AK2, EIF2S1, EIF3A, EIF3B, EIF3C, EIF3CL, EIF3D, EIF3E,
EIF3F, EIF3G, EIF3H, EIF3I, EIF3K, EIF3L, EIF3M, EIF4A1, EIF4A3, EIF4B, EIF4E, EIF4EBP3, EIF4G1, EIF4G2, EIF4H, EIF5, EIF5A, EIF5A2, EIF6, ELAVL1, ELP6, EMD, ENO1, ENO2, EPDR1,
EPN1, EPPK1, EPRS1, EPS15, EPS15L1, ERH, ERLIN1, ESD, ESYT1, ETF1, EWSR1, EXOC3, EXOSC1, EXOSC10, EXOSC2, EXOSC3, EXOSC4, EXOSC9, EZR, F7, FAF1, FAM120A, FAM151B, FAM91A1, FARSA,
FARSB, FASN, FAU, FBL, FBXL13, FBXO22, FBXO32, FBXO6, FCGBP, FER, FERMT3, FKBP4, FLCN, FLG2, FLII, FLNA, FLNB, FLNC, FLOT1, FMR1, FN1, FNIP1, FNTA, FSCN1, FTO,
FTSJ3, FUBP1, FUBP3, FUS, FXR2, G3BP1, G3BP2, GABARAP, GABARAPL1, GABARAPL2, GAK, GALK1, GANAB, GAPDH, GAR1, GARS1, GART, GCN1, GEMIN2, GEMIN4, GEMIN5, GFAP, GLA, GLRX3, GM2A,
GMFB, GMPPA, GMPS, GNAI3, GNB1, GNB1L, GNB2, GNB3, GNB4, GNL3, GOLGA2, GOLGA7, GOLGB1, GP1BB, GPC4, GPC6, GPI, GPRC5A, GRB2, GRPEL1, GRSF1, GRWD1, GSK3A, GSK3B, GSN,
GSTK1, GSTM1, GSTM3, GSTP1, GTF2B, GTF2I, GTF3C1, GTF3C3, GTF3C4, GTPBP4, GUCY2F, GYG1, GYS1, H1-0, H1-1, H1-10, H1-2, H1-3, H1-4, H2AC12, H2AC13, H2AC14, H2AC19, H2AC20, H2AC25,
H2AC4, H2AC6, H2AC7, H2AJ, H2AZ2, H2BC11, H2BC12, H2BC12L, H2BC13, H2BC14, H2BC15, H2BC17, H2BC18, H2BC21, H2BC26, H2BC3, H2BC5, H2BC7, H2BC9, H3-3A, H3-4, H3C15, H3C2, H4C6, HACD3,
HADHA, HADHB, HAT1, HBA2, HBE1, HBG1, HBG2, HBZ, HDAC1, HDAC6, HDLBP, HEATR1, HEBP1, HELLS, HIP1, HIP1R, HK1, HK2, HLA-B, HMGA1, HMGB1, HMGB2, HNF4A, HNRNPA0, HNRNPA1,
HNRNPA2B1, HNRNPA3, HNRNPAB, HNRNPC, HNRNPD, HNRNPDL, HNRNPF, HNRNPH1, HNRNPH2, HNRNPH3, HNRNPK, HNRNPL, HNRNPM, HNRNPR, HNRNPU, HNRNPUL1, HNRNPUL2, HP1BP3, HPRT1, HRNR, HSD17B10, HSD17B3, HSD17B4, HSDL2, HSP90AA1,
HSP90AA2P, HSP90AB1, HSP90B1, HSPA1B, HSPA1L, HSPA4, HSPA4L, HSPA5, HSPA6, HSPA7, HSPA8, HSPA9, HSPB1, HSPD1, HSPE1, HSPH1, HTATSF1, HTR7, HTRA1, HYOU1, IARS1, IDS, IGF2BP1, IGF2BP2, IGF2BP3,
IGF2R, IGHA1, IGHG1, IGHG2, IGHM, IGKC, IGKV1-5, IKBKE, IKBKG, IL20RA, ILF2, ILF3, IMMT, IMPDH2, INPPL1, IPO5, IPO7, IPO8, IQGAP1, IQGAP3, IRGQ, IRS4, IST1, ITCH, ITGA4,
ITGA5, ITGB4, ITPR3, ITSN2, JAK1, JUP, KARS1, KBTBD6, KCNH2, KDM1A, KEAP1, KHDRBS1, KHSRP, KIDINS220, KIF2A, KIF2C, KLB, KMT5C, KPNA2, KPNB1, KRR1, KRT1, KRT10, KRT13, KRT14,
KRT15, KRT16, KRT17, KRT18, KRT19, KRT2, KRT24, KRT3, KRT31, KRT33B, KRT35, KRT4, KRT5, KRT6A, KRT6B, KRT6C, KRT7, KRT71, KRT73, KRT75, KRT76, KRT77, KRT78, KRT8, KRT80,
KRT82, KRT85, KRT9, KTN1, KYAT3, LAMB2, LANCL1, LARP1, LARP4B, LARS1, LAS1L, LBR, LDHA, LDHAL6A, LDHB, LETM2, LGALS1, LGALS3BP, LGALS4, LGALS7B, LGMN, LIMA1, LIN7A, LLGL1, LMNA,
LMNB1, LMO7, LONP1, LRPPRC, LRRC15, LRRC47, LRRC59, LRRFIP2, LRRK2, LSM2, LSM3, LUC7L2, LUZP1, LYAR, LYPLA1, LYPLA2, LYZ, MACF1, MACROD1, MACROH2A1, MAGED2, MAMDC2, MAP1B, MAP2K6, MAP3K11,
MAP3K14, MAP4, MAPK1, MAPK14, MAPK8, MAPRE1, MARK1, MARK2, MARK3, MARK4, MARS1, MATR3, MAX, MBNL1, MCCC1, MCCC2, MCF2L, MCM2, MCM3, MCM4, MCM5, MCM7, MDH2, MDM2, MDN1,
MELK, MEMO1, MET, MEX3C, MFAP4, MIF, MLEC, MLH1, MMS19, MOGS, MOV10, MPP2, MPRIP, MRE11, MRPL12, MRPL17, MRPL19, MRPL43, MRPS15, MRPS16, MRPS22, MRPS23, MRPS27, MRPS28, MRPS31,
MRPS35, MRPS5, MRTO4, MSH2, MSH5, MSH6, MTHFD1, MTHFD2, MTPN, MTREX, MUC2, MVP, MYBBP1A, MYC, MYCBP, MYCBP2, MYH10, MYH14, MYH9, MYL1, MYL12A, MYL6, MYLK2, MYO18A, MYO1A,
MYO1B, MYO1C, MYO1D, MYO3B, MYO6, NAA15, NAA38, NACA, NAP1L1, NAP1L4, NAPA, NASP, NAT1, NAT10, NBPF8, NBR1, NCAPD2, NCBP1, NCF4, NCLN, NCOA7, NDFIP2, NDRG1, NDUFA2, NDUFB4,
NDUFS1, NDUFS3, NDUFS8, NEDD4, NEFH, NEK9, NEXN, NFKB1, NFKB2, NIF3L1, NIP7, NIPSNAP1, NIPSNAP2, NISCH, NKRF, NME1, NOC3L, NOM1, NOMO2, NONO, NOP2, NOP56, NPM1, NQO1, NQO2,
NRF1, NSMAF, NSUN2, NT5C3B, NTPCR, NUAK1, NUCLEOLIN, NUDC, NUDT1, NUDT16L1, NUDT21, NUMA1, NUP107, NUP133, NUP155, NUP160, NUP188, NUP210, NUP214, NUP88, NUP93, NXF1, OBSL1, OFD1, P4HB,
PABPC1, PABPC3, PABPC4, PABPN1, PACS1, PAFAH1B3, PAICS, PAIP2, PAK1IP1, PAN2, PARP1, PARP12, PARVA, PAWR, PCBD1, PCBP1, PCBP2, PCCA, PCCB, PCID2, PCM1, PCMT1, PCNA, PDCD10, PDCD6,
PDCD6IP, PDHA1, PDHB, PDIA3, PDIA4, PDIA6, PDLIM7, PDPK1, PDXK, PEBP1, PELP1, PES1, PFDN2, PFKL, PFKP, PFN1, PFN2, PGAM2, PGAM5, PGGT1B, PGK1, PGM3, PHB1, PHB2, PHF5A,
PHGDH, PI4KA, PICALM, PIGK, PIK3CA, PIK3CB, PIK3R1, PIK3R2, PIK3R3, PIM1, PIN1, PIP, PKM, PKN1, PKN2, PKP1, PLEC, PLOD1, PLOD3, PLPP2, PLRG1, PLS3, PMS2, PMVK, PNO1,
PNP, POF1B, POFUT2, POLD1, POLDIP2, POLR1A, POLR1C, POLR2A, POLR2C, POLR2E, POLR2H, POTEE, POTEF, PPA1, PPIA, PPID, PPIH, PPIL1, PPL, PPP1CA, PPP1CB, PPP1CC, PPP1R12A, PPP1R9B, PPP2CA,
PPP2R1A, PPP2R2B, PPP3CA, PPP3CB, PPP6R3, PPT1, PRDX1, PRDX2, PRDX3, PRDX4, PRDX6, PRH2, PRKAA1, PRKAA2, PRKAB1, PRKAB2, PRKACA, PRKAG1, PRKAG2, PRKCA, PRKCD, PRKCI, PRKCSH, PRKCZ, PRKDC,
PRKRA, PRMT1, PRMT5, PRPF19, PRPF3, PRPF38B, PRPF39, PRPF4, PRPF6, PRPF8, PRPH, PRRC2C, PRUNE2, PSMA1, PSMA2, PSMA4, PSMA6, PSMA7, PSMB1, PSMB2, PSMB4, PSMB5, PSMC1, PSMC2, PSMC3,
PSMC4, PSMC5, PSMC6, PSMD1, PSMD11, PSMD12, PSMD13, PSMD2, PSMD3, PSMD4, PSMD5, PSMD6, PSMD9, PSME3, PSPC1, PTBP1, PTCD3, PTGDS, PTGES3, PTGS2, PTK2B, PTP4A2, PTPN11, PTPN23, PTPRH,
PTS, PUF60, PUM1, PURA, PWP1, PYCR1, PYGB, PYGL, PYM1, QARS, QKI, QPCT, QPCTL, RAB10, RAB11FIP5, RAB15, RAB1A, RAB33B, RAB35, RAB39A, RAB3GAP2, RAB7A, RAC1, RAC2, RACGAP1,
RACK1, RAD21, RAD23B, RAD50, RAE1, RAI14, RALY, RAN, RANBP1, RANBP2, RANBP6, RANGAP1, RAP1B, RAP2B, RAPGEFL1, RARS1, RAVER1, RBBP4, RBBP6, RBBP7, RBM10, RBM14, RBM28, RBM3, RBM34,
RBM39, RBM4, RBM4B, RBMX, RBMXL2, RCBTB1, RCC1, RCC2, RCN2, RDX, RELB, RFC1, RFC2, RFC4, RFC5, RICTOR, RNF149, RNMT, RO60, RPA1, RPA2, RPA3, RPF2, RPL10, RPL10A,
RPL10L, RPL11, RPL12, RPL13, RPL13A, RPL13AP3, RPL14, RPL15, RPL17, RPL18, RPL18A, RPL19, RPL21, RPL22, RPL23, RPL23A, RPL24, RPL26, RPL26L1, RPL27, RPL27A, RPL28, RPL29, RPL3, RPL30,
RPL31, RPL32, RPL34, RPL35, RPL35A, RPL36, RPL36A, RPL36AL, RPL37A, RPL38, RPL4, RPL5, RPL6, RPL7, RPL7A, RPL7L1, RPL8, RPLP0, RPLP0P6, RPLP1, RPLP2, RPN1, RPN2, RPS10, RPS10P5,
RPS11, RPS12, RPS13, RPS14, RPS15A, RPS16, RPS17, RPS18, RPS19, RPS2, RPS20, RPS21, RPS23, RPS24, RPS25, RPS26, RPS27, RPS27A, RPS27L, RPS28, RPS29, RPS3, RPS3A, RPS4X, RPS4Y1,
RPS6, RPS6KA1, RPS6KA3, RPS6KA4, RPS6KA6, RPS7, RPS8, RPS9, RPSA, RPTN, RRBP1, RRP1, RRP12, RRS1, RSL1D1, RTCB, RTRAF, RUVBL1, RUVBL2, S100A11, S100A16, S100A2, S100A6, S100A7, S100A8,
S100A9, SACK1H, SAFB2, SAMHD1, SAR1B, SARS1, SART3, SCAP, SCIN, SCRIB, SDCBP, SDHA, SDHB, SEC11A, SEC11C, SEC23A, SEC23B, SEC24A, SEC24B, SEC24C, SEC31A, SEC61A1, SELENBP1, SENP3, SEPTIN7,
SERBP1, SERPINB12, SERPINB13, SERPINB2, SERPINB3, SERPINB4, SERPINF1, SERPINH1, SET, SF1, SF3A1, SF3B1, SF3B2, SF3B3, SF3B4, SFN, SFPQ, SFXN1, SGPL1, SHC1, SHMT2, SIK2, SIK3, SIRT7, SKIC3,
SKIC8, SLC25A1, SLC25A10, SLC25A11, SLC25A13, SLC25A22, SLC25A23, SLC25A3, SLC25A4, SLC25A5, SLC25A6, SLC2A1, SLC4A5, SLFN5, SLIRP, SLK, SMAD6, SMAP1, SMARCA4, SMARCA5, SMARCB1, SMARCC1, SMARCC2, SMC1A, SMC2,
SMC3, SMC4, SMCHD1, SMU1, SMURF1, SMURF2, SND1, SNRNP200, SNRNP27, SNRNP40, SNRNP70, SNRPA, SNRPA1, SNRPB, SNRPB2, SNRPC, SNRPD1, SNRPD2, SNRPD3, SNRPE, SNRPF, SNRPG, SNU13, SNX3, SOS1,
SPCS1, SPCS2, SPCS3, SPECC1, SPECC1L, SPG7, SPR, SPTAN1, SPTBN1, SPTLC1, SQSTM1, SRI, SRM, SRP14, SRP9, SRPK1, SRRM1, SRRM2, SRRT, SRSF1, SRSF10, SRSF11, SRSF2, SRSF3, SRSF4,
SRSF5, SRSF6, SRSF7, SRSF9, SSB, SSBP1, SSR4, SSRP1, STAP2, STAT5B, STAU1, STBD1, STIP1, STK10, STK3, STK33, STK4, STMN1, STOM, STON2, STRAP, STRBP, SUB1, SUCLA2, SUMO2,
SUPT16H, SUPT4H1, SURF4, SVIL, SYK, SYNCRIP, SYNE1, SYNPO, TAF1, TAF15, TAGLN, TAGLN2, TANK, TAOK2, TARDBP, TARS1, TBC1D15, TBC1D2B, TBK1, TBKBP1, TBL2, TCEAL1, TCERG1, TCP1, TEFM,
TENM3, TEX10, TF, TFAM, TFG, TGM1, TGM3, THOC1, THOC2, THOC6, THRAP3, TIA1, TIAL1, TICAM2, TIMM50, TMC1, TMED1, TMED10, TMED2, TMED7, TMED9, TMEM160, TMOD3, TMPO, TMSB4X,
TNIK, TNK1, TNK2, TNKS, TNPO1, TNRC6A, TNRC6B, TOMM34, TOP1, TOP2A, TOR1AIP1, TP53, TP53BP1, TPI1, TPM1, TPM2, TPR, TPRG1L, TRA2A, TRAP1, TRIM11, TRIM21, TRIM23, TRIM28, TRIM45,
TSLIG3A, TSR1, TSR2, TTBK2, TTC9C, TTLL12, TTN, TUBA1A, TUBA1B, TUBA1C, TUBA4A, TUBA8, TUBB, TUBB1, TUBB2A, TUBB3, TUBB4B, TUBB6, TUBG1, TUFM, TUT4, TXN, TXN2, TYMS, U2AF1,
U2AF2, U2SURP, UACA, UBA5, UBA52, UBAP2L, UBB, UBC, UBD, UBE2M, UBE2NL, UBE2O, UBE3C, UBL4A, UBL5, UBR4, UBR5, UCK2, UGDH, ULK3, UNC80, UPF1, USP11, USP34, USP7,
USP9X, UTP18, UTRN, VAMP8, VAPA, VARS1, VASP, VAV2, VAV3, VCAM1, VCL, VCP, VDAC1, VDAC2, VHL, VIM, VPS35, VPS4A, VPS51, VSIG8, VTA1, VTN, WASF1, WASF2, WBP2,
WBP4, WDFY3, WDR1, WDR11, WDR18, WDR36, WDR45B, WDR5, WDR6, WDR62, WDR77, WWP1, WWP2, XPO1, XPO5, XRCC5, XRCC6, XRN2, YAE1, YARS1, YBEY, YBX1, YBX3, YES1, YME1L1,
YTHDC2, YTHDF2, YWHAB, YWHAE, YWHAG, YWHAQ, YWHAZ, ZC3H4, ZC3HAV1, ZC3HAV1L, ZER1, ZNF326, ZNF510, ZNF638, ZRANB2, ZYX

Set: RPS5
ribosomal protein S5. Ribosomes, the organelles that catalyze protein synthesis, consist of a small 40S subunit and a large 60S subunit. Together these subunits are composed of 4 RNA species and approximately 80 structurally distinct proteins. This gene encodes a ribosomal protein that is a component of the 40S subunit. The protein belongs to the S7P family of ribosomal proteins. It is located in the cytoplasm. Variable expression of this gene in colorectal cancers compared to adjacent normal tissues has been observed, although no correlation between the level of expression and the severity of the disease has been found. As is typical for genes encoding ribosomal proteins, there are multiple processed pseudogenes of this gene dispersed through the genome. [provided by RefSeq, Jul 2008] (NCBI Entrez Gene Database, 6193)
Link: http://www.ncbi.nlm.nih.gov/gene/6193
